microRNA set: Retinoblastoma
Species: Mus musculus
Database: miEAA, miRWalk Diseases mature

microRNAs (3):
- mmu-miR-124-3p
- mmu-miR-137-5p
- mmu-miR-137-3p
